Transcription factor: BRD9 (bromodomain containing 9) (part 4 of 4)
Species: Homo sapiens
Database: TFLink, small- and large-scale evidence

Targets, continued:
SLC16A2, SLC16A3, SLC16A5, SLC16A6, SLC16A7, SLC16A9, SLC17A5, SLC17A6, SLC17A7, SLC18A1, SLC18A2, SLC18A3, SLC18B1, SLC19A1, SLC19A2, SLC19A3, SLC1A2, SLC1A3, SLC1A4, SLC1A5, SLC20A1, SLC20A2, SLC22A16, SLC22A17, SLC22A23,
SLC22A31, SLC22A4, SLC22A5, SLC23A2, SLC24A1, SLC25A1, SLC25A10, SLC25A11, SLC25A12, SLC25A13, SLC25A14, SLC25A15, SLC25A16, SLC25A17, SLC25A19, SLC25A2, SLC25A20, SLC25A21, SLC25A22, SLC25A23, SLC25A24, SLC25A25, SLC25A26, SLC25A27, SLC25A28,
SLC25A29, SLC25A3, SLC25A30, SLC25A32, SLC25A33, SLC25A34, SLC25A35, SLC25A36, SLC25A37, SLC25A38, SLC25A39, SLC25A40, SLC25A42, SLC25A43, SLC25A44, SLC25A45, SLC25A46, SLC25A48, SLC25A5, SLC25A51, SLC25A53, SLC25A6, SLC26A11, SLC26A2, SLC26A4,
SLC26A5, SLC26A6, SLC26A8, SLC27A1, SLC27A2, SLC27A3, SLC27A4, SLC27A5, SLC29A1, SLC29A2, SLC29A3, SLC29A4, SLC2A1, SLC2A10, SLC2A12, SLC2A13, SLC2A14, SLC2A3, SLC2A4, SLC2A4RG, SLC2A5, SLC2A6, SLC2A8, SLC2A9, SLC30A1,
SLC30A3, SLC30A4, SLC30A5, SLC30A6, SLC30A7, SLC30A9, SLC31A1, SLC31A2, SLC33A1, SLC33A2, SLC35A1, SLC35A2, SLC35A3, SLC35A4, SLC35A5, SLC35B1, SLC35B2, SLC35B3, SLC35B4, SLC35C1, SLC35D1, SLC35D2, SLC35D3, SLC35D4, SLC35E1,
SLC35E2A, SLC35E2B, SLC35E3, SLC35E4, SLC35F1, SLC35F2, SLC35F5, SLC35F6, SLC35G1, SLC35G2, SLC35H1, SLC36A1, SLC36A3, SLC36A4, SLC37A1, SLC37A2, SLC37A3, SLC38A1, SLC38A10, SLC38A12, SLC38A2, SLC38A5, SLC38A6, SLC38A7, SLC38A9,
SLC39A1, SLC39A10, SLC39A11, SLC39A13, SLC39A14, SLC39A3, SLC39A4, SLC39A6, SLC39A7, SLC39A8, SLC39A9, SLC3A2, SLC40A1, SLC41A1, SLC41A2, SLC41A3, SLC43A1, SLC43A2, SLC43A3, SLC44A1, SLC44A2, SLC44A3, SLC45A3, SLC45A4, SLC46A1,
SLC46A3, SLC47A1, SLC47A2, SLC48A1, SLC49A4, SLC4A10, SLC4A11, SLC4A1AP, SLC4A2, SLC4A3, SLC4A4, SLC4A5, SLC4A7, SLC4A8, SLC50A1, SLC51B, SLC52A2, SLC5A2, SLC5A3, SLC5A6, SLC5A9, SLC60A1, SLC60A2, SLC61A1, SLC66A1,
SLC66A2, SLC66A3, SLC67A1, SLC67A2, SLC68A1, SLC6A1, SLC6A15, SLC6A2, SLC6A6, SLC6A8, SLC6A9, SLC71A1, SLC71A2, SLC71A3P, SLC75A1, SLC7A1, SLC7A11, SLC7A2, SLC7A5, SLC7A6, SLC7A6OS, SLC7A7, SLC7A8, SLC8A1, SLC8A2,
SLC8B1, SLC9A1, SLC9A2, SLC9A3, SLC9A4, SLC9A5, SLC9A6, SLC9A7, SLC9A8, SLC9A9, SLC9B1, SLC9B2, SLC9D1, SLCO2A1, SLCO2B1, SLCO3A1, SLCO4A1, SLCO4C1, SLCO5A1, SLF1, SLF2, SLFN11, SLFN12, SLFN12L, SLFN13,
SLFN5, SLIRP, SLIRP-OT1, SLIT2, SLIT3, SLITRK5, SLK, SLMAP, SLPI, SLTM, SLU7, SLX4, SLX4IP, SLX9, SMAD1, SMAD2, SMAD3, SMAD4, SMAD5, SMAD6, SMAD7, SMAD9, SMAGP, SMAP1, SMAP2,
SMARCA2, SMARCA4, SMARCA5, SMARCAD1, SMARCAL1, SMARCC1, SMARCC2, SMARCD1, SMARCD2, SMARCD3, SMARCE1, SMC1A, SMC2, SMC3, SMC4, SMC5, SMC6, SMCHD1, SMCO4, SMCP, SMCR8, SMDT1, SMG1, SMG5, SMG6,
SMG7, SMG8, SMG9, SMIM1, SMIM10L1, SMIM10L2A, SMIM10L2B, SMIM12, SMIM13, SMIM14, SMIM15, SMIM19, SMIM20, SMIM24, SMIM26, SMIM29, SMIM30, SMIM35, SMIM36, SMIM5, SMIM7, SMIM8, SMKR1, SMO, SMOC1,
SMOX, SMPD1, SMPD2, SMPD3, SMPD4, SMS, SMTN, SMU1, SMUG1, SMURF1, SMURF2, SMYD2, SMYD3, SMYD4, SMYD5, SNAI1, SNAI2, SNAI3, SNAP23, SNAP29, SNAP47, SNAP91, SNAPC1, SNAPC2, SNAPC3,
SNAPC4, SNAPC5, SNAPIN, SNCAIP, SNCB, SNCG, SND1, SNED1, SNF8, SNIP1, SNN, SNORC, SNPH, SNRK, SNRNP200, SNRNP25, SNRNP27, SNRNP35, SNRNP40, SNRNP48, SNRNP70, SNRPA, SNRPA1, SNRPB, SNRPB2,
SNRPC, SNRPD1, SNRPD2, SNRPD3, SNRPE, SNRPF, SNRPG, SNRPN, SNTA1, SNTB1, SNTB2, SNTG1, SNTG2, SNU13, SNUPN, SNURF, SNW1, SNX1, SNX10, SNX11, SNX12, SNX13, SNX14, SNX15, SNX16,
SNX17, SNX18, SNX19, SNX2, SNX21, SNX22, SNX24, SNX25, SNX27, SNX29, SNX3, SNX30, SNX32, SNX33, SNX4, SNX5, SNX6, SNX8, SNX9, SOAT1, SOBP, SOCS1, SOCS2, SOCS3, SOCS4,
SOCS5, SOCS6, SOCS7, SOD1, SOD2, SOHLH2, SON, SORBS1, SORBS2, SORBS3, SORCS2, SORD, SORL1, SORT1, SOS1, SOS2, SOWAHC, SOX11, SOX12, SOX13, SOX15, SOX18, SOX6, SOX7, SOX8,
SOX9, SP1, SP100, SP110, SP140L, SP2, SP3, SP4, SP5, SP6, SP7, SP9, SPA17, SPAAR, SPACA4, SPACA5, SPACA6, SPACA9, SPAG1, SPAG16, SPAG17, SPAG4, SPAG5, SPAG7, SPAG8,
SPAG9, SPARC, SPARCL1, SPART, SPAST, SPATA1, SPATA12, SPATA13, SPATA17, SPATA18, SPATA2, SPATA20, SPATA24, SPATA2L, SPATA32, SPATA33, SPATA4, SPATA6, SPATA7, SPATC1, SPATC1L, SPATS1, SPATS2, SPATS2L, SPC24,
SPC25, SPCS1, SPCS2, SPCS3, SPDL1, SPDYA, SPDYC, SPECC1, SPECC1L, SPEF1, SPEF2, SPEG, SPEN, SPESP1, SPG11, SPG21, SPG7, SPHK1, SPHK2, SPI1, SPIB, SPICE1, SPIDR, SPIN1, SPIN2B,
SPIN3, SPIN4, SPINDOC, SPINK2, SPINT2, SPIRE1, SPIRE2, SPMAP2L, SPMIP4, SPMIP8, SPN, SPNS1, SPNS2, SPNS3, SPO11, SPOCD1, SPOCK1, SPOCK2, SPON2, SPOP, SPOPL, SPOUT1, SPP1, SPPL2A, SPPL2B,
SPPL3, SPR, SPRED1, SPRED2, SPRED3, SPRING, SPRTN, SPRY1, SPRY2, SPRY4, SPRYD3, SPRYD4, SPRYD7, SPSB1, SPSB2, SPSB3, SPSB4, SPTAN1, SPTB, SPTBN1, SPTBN2, SPTBN4, SPTBN5, SPTLC1, SPTLC2,
SPTSSA, SPTSSB, SPTY2D1, SQLE, SQOR, SQSTM1, SRA1, SRBD1, SRC, SRCAP, SRCIN1, SRD5A1, SRD5A3, SREBF1, SREBF2, SREK1, SREK1IP1, SRF, SRFBP1, SRGAP1, SRGAP2, SRGAP2B, SRGAP2C, SRGAP3, SRGN,
SRI, SRM, SRMS, SRP14, SRP19, SRP54, SRP68, SRP72, SRP9, SRPK1, SRPK2, SRPRA, SRPRB, SRPX, SRPX2, SRR, SRRD, SRRM1, SRRM2, SRRM3, SRRM5, SRRT, SRSF1, SRSF10, SRSF11,
SRSF12, SRSF2, SRSF3, SRSF4, SRSF5, SRSF6, SRSF7, SRSF8, SRSF9, SRXN1, SS18, SS18L1, SS18L2, SSB, SSBP1, SSBP2, SSBP3, SSBP4, SSC4D, SSC5D, SSH1, SSH2, SSH3, SSNA1, SSR1,
SSR2, SSR3, SSR4, SSRP1, SSTR2, SSTR5, SSU72, SSUH2, SSX2IP, ST13, ST20, ST3GAL1, ST3GAL2, ST3GAL3, ST3GAL4, ST3GAL5, ST3GAL6, ST6GAL1, ST6GALNAC2, ST6GALNAC3, ST6GALNAC4, ST6GALNAC6, ST7, ST7L, ST8SIA1,
ST8SIA4, ST8SIA5, ST8SIA6, STAC2, STAC3, STAG1, STAG2, STAG3, STAM, STAM2, STAMBP, STAMBPL1, STAP1, STAP2, STARD10, STARD13, STARD3, STARD3NL, STARD4, STARD5, STARD6, STARD7, STARD9, STAT1, STAT2,
STAT3, STAT5B, STAT6, STAU1, STAU2, STBD1, STC1, STC2, STEAP1, STEAP1B, STEAP2, STEAP4, STEEP1, STIL, STIM1, STIM2, STIMATE, STIMATE-MUSTN1, STING1, STIP1, STK10, STK11, STK11IP, STK16, STK17A,
STK17B, STK24, STK25, STK26, STK3, STK32B, STK32C, STK33, STK35, STK36, STK38, STK38L, STK4, STK40, STKLD1, STMN1, STMN3, STMP1, STN1, STOM, STOML1, STOML2, STON1, STON2, STOX1,
STOX2, STPG1, STPG2, STRA6, STRADA, STRADB, STRAP, STRBP, STRIP1, STRIP2, STRN, STRN3, STRN4, STT3A, STT3B, STUB1, STUM, STX10, STX11, STX12, STX16, STX16-NPEPL1, STX17, STX18, STX1A,
STX2, STX3, STX4, STX5, STX6, STX7, STX8, STXBP1, STXBP2, STXBP3, STXBP4, STXBP5, STXBP5L, STXBP6, STYK1, STYX, STYXL1, SUB1, SUCLA2, SUCLG1, SUCLG2, SUCNR1, SUCO, SUDS3, SUFU,
SUGCT, SUGP1, SUGP2, SUGT1, SULF1, SULF2, SULT1A1, SULT1B1, SULT2B1, SULT4A1, SULT6B1, SUMF1, SUMF2, SUMO1, SUMO2, SUMO3, SUN1, SUN2, SUN5, SUOX, SUPT16H, SUPT20H, SUPT3H, SUPT4H1, SUPT5H,
SUPT6H, SUPT7L, SUPV3L1, SURF1, SURF2, SURF4, SURF6, SUSD1, SUSD2, SUSD3, SUSD5, SUSD6, SUV39H2, SUZ12, SV2B, SV2C, SVBP, SVEP1, SVIL, SVIP, SVOP, SWAP70, SWI5, SWSAP1, SWT1,
SYAP1, SYBU, SYCE2, SYCE3, SYCP2, SYCP2L, SYDE1, SYDE2, SYF2, SYK, SYMPK, SYN1, SYN2, SYN3, SYNC, SYNCRIP, SYNDIG1L, SYNE1, SYNE2, SYNE4, SYNGAP1, SYNGR1, SYNGR2, SYNGR3, SYNGR4,
SYNJ1, SYNJ2, SYNJ2BP, SYNJ2BP-COX16, SYNM, SYNPO, SYNPO2, SYNPR, SYNRG, SYP, SYPL1, SYPL2, SYS1, SYS1-DBNDD2, SYT10, SYT11, SYT12, SYT14, SYT17, SYT3, SYT4, SYT5, SYT6, SYT7, SYTL2,
SYTL3, SYTL4, SYVN1, SZRD1, SZT2, TAB1, TAB2, TAB3, TAC1, TACC1, TACC2, TACC3, TACO1, TACR1, TADA1, TADA2B, TADA3, TAF1, TAF10, TAF11, TAF12, TAF13, TAF15, TAF1A, TAF1B,
TAF1C, TAF1D, TAF2, TAF3, TAF4, TAF4B, TAF5, TAF5L, TAF6, TAF6L, TAF7, TAF8, TAF9, TAF9B, TAFA2, TAFA4, TAFA5, TAFAZZIN, TAGAP, TAGLN, TAGLN2, TAL1, TALDO1, TAMALIN, TAMM41,
TANC1, TANC2, TANGO2, TANGO6, TANK, TAOK1, TAOK2, TAOK3, TAP1, TAP2, TAPBP, TAPBPL, TAPT1, TARBP1, TARBP2, TARDBP, TARM1, TARS1, TARS2, TARS3, TAS1R1, TAS2R14, TASL, TASOR, TASOR2,
TASP1, TATDN1, TATDN2, TATDN3, TAX1BP1, TAX1BP3, TBC1D1, TBC1D10B, TBC1D10C, TBC1D12, TBC1D13, TBC1D14, TBC1D15, TBC1D16, TBC1D17, TBC1D19, TBC1D2, TBC1D20, TBC1D22A, TBC1D22B, TBC1D23, TBC1D24, TBC1D25, TBC1D28, TBC1D2B,
TBC1D30, TBC1D31, TBC1D32, TBC1D4, TBC1D5, TBC1D7, TBC1D8, TBC1D8B, TBC1D9, TBC1D9B, TBCA, TBCB, TBCC, TBCCD1, TBCD, TBCE, TBCEL, TBCK, TBK1, TBKBP1, TBL1X, TBL1XR1, TBL2, TBL3, TBP,
TBPL1, TBR1, TBX1, TBX10, TBX15, TBX18, TBX2, TBX21, TBX3, TBX6, TBXA2R, TBXAS1, TC2N, TCAF1, TCAF2C, TCAIM, TCEA1, TCEA2, TCEA3, TCEAL1, TCEAL4, TCEAL9, TCEANC, TCEANC2, TCERG1,
TCERG1L, TCF12, TCF19, TCF20, TCF25, TCF3, TCF4, TCF7, TCF7L1, TCF7L2, TCFL5, TCHP, TCIRG1, TCN1, TCOF1, TCP1, TCP11, TCP11L1, TCP11L2, TCTA, TCTN1, TCTN2, TCTN3, TDG, TDP1,
TDP2, TDRD10, TDRD3, TDRD7, TDRKH, TDRP, TEAD1, TEAD2, TEAD3, TEAD4, TEC, TECPR1, TECPR2, TECR, TEDC1, TEDC2, TEF, TEFM, TEK, TEKT4, TELO2, TEN1, TENM2, TENM3, TENM4,
TENT2, TENT4A, TENT4B, TENT5A, TENT5B, TENT5C, TEP1, TEPSIN, TERF1, TERF2, TERF2IP, TERT, TES, TESC, TESK1, TESK2, TESMIN, TESPA1, TET1, TET2, TET3, TEX10, TEX14, TEX19, TEX2,
TEX22, TEX261, TEX264, TEX30, TEX38, TEX48, TEX53, TEX55, TEX9, TFAM, TFAP2A, TFAP2B, TFAP2C, TFAP2E, TFAP4, TFB1M, TFB2M, TFCP2, TFCP2L1, TFDP1, TFDP2, TFE3, TFEB, TFEC, TFG,
TFIP11, TFPI, TFPT, TFR2, TFRC, TG, TGDS, TGFA, TGFB1, TGFB1I1, TGFB2, TGFB3, TGFBI, TGFBR1, TGFBR2, TGFBR3, TGFBR3L, TGFBRAP1, TGIF1, TGIF2, TGIF2-RAB5IF, TGM2, TGM5, TGOLN2, TGS1,
THADA, THAP1, THAP10, THAP11, THAP12, THAP2, THAP3, THAP4, THAP5, THAP6, THAP7, THAP8, THAP9, THBD, THBS1, THBS2, THBS3, THBS4, THEM4, THEM6, THEMIS, THG1L, THNSL1, THNSL2, THOC1,
THOC2, THOC3, THOC5, THOC6, THOC7, THOP1, THRA, THRAP3, THRB, THSD1, THSD4, THTPA, THUMPD1, THUMPD2, THUMPD3, THY1, THYN1, TIA1, TIAL1, TIAM1, TIAM2, TICAM1, TICAM2, TICRR, TIFA,
TIFAB, TIGAR, TIGD1, TIGD2, TIGD3, TIGD4, TIGD5, TIGD6, TIGD7, TIGIT, TIMCC, TIMELESS, TIMM10, TIMM10B, TIMM13, TIMM17A, TIMM17B, TIMM21, TIMM22, TIMM23, TIMM23B, TIMM29, TIMM44, TIMM50, TIMM8A,
TIMM8B, TIMM9, TIMMDC1, TIMP1, TIMP2, TIMP3, TINF2, TIPARP, TIPE1, TIPE2, TIPIN, TIPRL, TIRAP, TJAP1, TJP1, TJP2, TJP3, TK1, TK2, TKFC, TKT, TLCD1, TLCD2, TLCD3A, TLCD3B,
TLCD4, TLCD4-RWDD3, TLCD5, TLDC2, TLE1, TLE2, TLE3, TLE4, TLE5, TLE6, TLK1, TLK2, TLL2, TLN1, TLN2, TLNRD1, TLR1, TLR10, TLR3, TLR4, TLR5, TLR6, TLR9, TLX1, TLX3,
TM2D1, TM2D2, TM2D3, TM4SF1, TM6SF1, TM7SF2, TM7SF3, TM9SF1, TM9SF2, TM9SF3, TM9SF4, TMA16, TMA7, TMBIM1, TMBIM4, TMBIM6, TMC1, TMC4, TMC5, TMC6, TMC7, TMC8, TMCC1, TMCC2, TMCC3,
TMCO1, TMCO4, TMCO6, TMED1, TMED10, TMED2, TMED3, TMED4, TMED5, TMED7, TMED8, TMED9, TMEFF1, TMEFF2, TMEM100, TMEM101, TMEM105, TMEM106B, TMEM106C, TMEM107, TMEM108, TMEM11, TMEM114, TMEM115, TMEM116,
TMEM117, TMEM120A, TMEM120B, TMEM121, TMEM121B, TMEM123, TMEM126A, TMEM126B, TMEM127, TMEM128, TMEM129, TMEM130, TMEM131, TMEM131L, TMEM132A, TMEM132B, TMEM132E, TMEM134, TMEM135, TMEM138, TMEM140, TMEM141, TMEM143, TMEM144, TMEM145,
TMEM147, TMEM14A, TMEM14B, TMEM14C, TMEM150A, TMEM154, TMEM156, TMEM158, TMEM160, TMEM161A, TMEM161B, TMEM164, TMEM165, TMEM167A, TMEM167B, TMEM168, TMEM169, TMEM17, TMEM170A, TMEM170B, TMEM171, TMEM175, TMEM177, TMEM179, TMEM179B,
TMEM18, TMEM181, TMEM182, TMEM183A, TMEM184A, TMEM184B, TMEM184C, TMEM185A, TMEM185B, TMEM186, TMEM187, TMEM192, TMEM198, TMEM200A, TMEM200B, TMEM200C, TMEM201, TMEM203, TMEM205, TMEM208, TMEM209, TMEM210, TMEM212, TMEM214, TMEM216,
TMEM217, TMEM218, TMEM219, TMEM220, TMEM221, TMEM222, TMEM223, TMEM229A, TMEM229B, TMEM230, TMEM231, TMEM232, TMEM234, TMEM237, TMEM242, TMEM243, TMEM245, TMEM248, TMEM25, TMEM250, TMEM253, TMEM254, TMEM255A, TMEM255B, TMEM256,
TMEM256-PLSCR3, TMEM258, TMEM259, TMEM26, TMEM260, TMEM263, TMEM266, TMEM267, TMEM268, TMEM271, TMEM272, TMEM33, TMEM35B, TMEM37, TMEM38A, TMEM38B, TMEM39A, TMEM39B, TMEM41A, TMEM41B, TMEM42, TMEM43, TMEM44, TMEM45A, TMEM47,
TMEM50A, TMEM50B, TMEM51, TMEM52, TMEM52B, TMEM53, TMEM54, TMEM59, TMEM59L, TMEM60, TMEM62, TMEM63A, TMEM63B, TMEM63C, TMEM64, TMEM65, TMEM67, TMEM68, TMEM69, TMEM70, TMEM71, TMEM74, TMEM74B, TMEM79, TMEM80,
TMEM82, TMEM86A, TMEM87A, TMEM87B, TMEM8B, TMEM9, TMEM91, TMEM94, TMEM95, TMEM97, TMEM9B, TMF1, TMIGD2, TMIGD3, TMLHE, TMOD1, TMOD2, TMOD3, TMOD4, TMPO, TMPPE, TMPRSS15, TMSB10, TMSB15A, TMSB15B,
TMSB4X, TMT1A, TMT1B, TMTC1, TMTC2, TMTC3, TMTC4, TMUB1, TMUB2, TMX1, TMX2, TMX3, TMX4, TNC, TNFAIP1, TNFAIP2, TNFAIP3, TNFAIP6, TNFAIP8, TNFRSF10A, TNFRSF10B, TNFRSF10C, TNFRSF10D, TNFRSF11A, TNFRSF12A,
TNFRSF13C, TNFRSF14, TNFRSF18, TNFRSF19, TNFRSF1A, TNFRSF1B, TNFRSF21, TNFRSF4, TNFRSF8, TNFSF13, TNFSF13B, TNFSF14, TNFSF8, TNFSF9, TNIK, TNIP1, TNIP2, TNIP3, TNK2, TNKS, TNKS2, TNNC2, TNNI2, TNNI3, TNNI3K,
TNNT1, TNNT2, TNNT3, TNPO1, TNPO2, TNPO3, TNR, TNRC18, TNRC6A, TNRC6B, TNRC6C, TNS1, TNS2, TNS3, TNXB, TOB1, TOB2, TOE1, TOGARAM1, TOGARAM2, TOLLIP, TOM1, TOM1L1, TOM1L2, TOMM20,
TOMM20L, TOMM22, TOMM34, TOMM40, TOMM40L, TOMM5, TOMM6, TOMM7, TOMM70, TONSL, TOP1, TOP1MT, TOP2A, TOP2B, TOP3A, TOP3B, TOP6BL, TOPBP1, TOPORS, TOR1A, TOR1AIP1, TOR1AIP2, TOR1B, TOR2A, TOR3A,
TOR4A, TOX, TOX2, TOX3, TOX4, TP53, TP53BP1, TP53BP2, TP53I11, TP53I13, TP53I3, TP53INP2, TP53RK, TP53TG5, TP73, TPBG, TPCN1, TPCN2, TPD52, TPD52L1, TPD52L2, TPGS1, TPGS2, TPH2, TPI1,
TPK1, TPM1, TPM2, TPM3, TPM4, TPMT, TPP1, TPP2, TPPP, TPPP3, TPR, TPRA1, TPRG1, TPRG1L, TPRKB, TPRN, TPST1, TPST2, TPT1, TPTE, TPX2, TRA2A, TRA2B, TRABD, TRABD2A,
TRABD2B, TRAC, TRADD, TRAF1, TRAF2, TRAF3, TRAF3IP2, TRAF3IP3, TRAF4, TRAF5, TRAF6, TRAF7, TRAFD1, TRAIP, TRAJ29, TRAJ30, TRAJ31, TRAJ35, TRAJ37, TRAJ39, TRAJ4, TRAJ40, TRAJ44, TRAJ53, TRAJ54,
TRAJ56, TRAJ57, TRAJ59, TRAJ61, TRAJ7, TRAK1, TRAK2, TRAM1, TRAM1L1, TRAM2, TRAP1, TRAPPC1, TRAPPC10, TRAPPC11, TRAPPC12, TRAPPC13, TRAPPC14, TRAPPC2, TRAPPC2B, TRAPPC2L, TRAPPC3, TRAPPC4, TRAPPC5, TRAPPC6A, TRAPPC6B,
TRAPPC8, TRAPPC9, TRAV10, TRAV13-1, TRAV13-2, TRAV16, TRAV18, TRAV2, TRAV25, TRAV26-1, TRAV27, TRAV29DV5, TRAV3, TRAV30, TRAV36DV7, TRAV38-2DV8, TRAV39, TRAV40, TRAV41, TRAV5, TRAV6, TRAV8-1, TRAV8-2, TRAV8-3, TRAV8-6,
TRAV9-2, TRBJ1-1, TRBJ1-2, TRBJ2-1, TRBJ2-2, TRBJ2-2P, TRBV13, TRBV14, TRBV20-1, TRBV27, TRBV9, TRDMT1, TRDV3, TREM1, TREML2, TRERF1, TREX1, TREX2, TRGJP1, TRGJP2, TRGV1, TRGV2, TRGV3, TRGV4, TRGV5,
TRGV9, TRIAP1, TRIB1, TRIB2, TRIB3, TRIL, TRIM11, TRIM13, TRIM14, TRIM15, TRIM16, TRIM16L, TRIM17, TRIM2, TRIM21, TRIM22, TRIM23, TRIM24, TRIM25, TRIM26, TRIM27, TRIM28, TRIM29, TRIM3, TRIM32,
TRIM33, TRIM35, TRIM36, TRIM37, TRIM38, TRIM39, TRIM4, TRIM41, TRIM44, TRIM45, TRIM46, TRIM47, TRIM5, TRIM52, TRIM54, TRIM56, TRIM59, TRIM6, TRIM62, TRIM65, TRIM66, TRIM67, TRIM68, TRIM69, TRIM71,
TRIM8, TRIM9, TRIML2, TRIO, TRIOBP, TRIP10, TRIP11, TRIP12, TRIP13, TRIP4, TRIP6, TRIQK, TRIR, TRIT1, TRMO, TRMT1, TRMT10A, TRMT10B, TRMT10C, TRMT11, TRMT112, TRMT13, TRMT1L, TRMT2A, TRMT44,
TRMT5, TRMT6, TRMT61A, TRMT61B, TRMT9B, TRMU, TRNAU1AP, TRNP1, TRNT1, TRO, TROAP, TRPC1, TRPC3, TRPC4, TRPC4AP, TRPC7, TRPM2, TRPM3, TRPM4, TRPM6, TRPM7, TRPM8, TRPS1, TRPT1, TRPV2,
TRPV3, TRPV4, TRRAP, TRUB1, TRUB2, TSACC, TSC1, TSC2, TSC22D1, TSC22D2, TSC22D3, TSC22D4, TSEN15, TSEN2, TSEN34, TSEN54, TSFM, TSG101, TSGA10, TSHR, TSHZ1, TSHZ2, TSHZ3, TSKU, TSLIG1,
TSLIG2, TSLIG3A, TSLIG3B, TSLIG3C, TSN, TSNARE1, TSNAX, TSNAX-DISC1, TSNAXIP1, TSPAN1, TSPAN10, TSPAN11, TSPAN12, TSPAN14, TSPAN15, TSPAN17, TSPAN2, TSPAN3, TSPAN31, TSPAN32, TSPAN33, TSPAN4, TSPAN5, TSPAN6, TSPAN9,
TSPO, TSPOAP1, TSPYL1, TSPYL2, TSPYL4, TSPYL5, TSR1, TSR2, TSR3, TSSC4, TSSK3, TSSK6, TST, TSTD1, TSTD2, TSTD3P, TTBK2, TTC1, TTC12, TTC13, TTC14, TTC16, TTC17, TTC19, TTC21A,
TTC21B, TTC23, TTC23L, TTC24, TTC27, TTC28, TTC29, TTC3, TTC31, TTC32, TTC33, TTC34, TTC38, TTC39A, TTC39B, TTC39C, TTC4, TTC5, TTC6, TTC7A, TTC7B, TTC8, TTC9, TTC9B, TTC9C,
TTF1, TTF2, TTI1, TTI2, TTK, TTL, TTLL1, TTLL10, TTLL11, TTLL12, TTLL13, TTLL3, TTLL4, TTLL5, TTLL6, TTLL7, TTLL9, TTPA, TTPAL, TTYH1, TTYH2, TTYH3, TUB, TUBA1A, TUBA1B,
TUBA1C, TUBA3C, TUBA4A, TUBA8, TUBB, TUBB2A, TUBB3, TUBB4A, TUBB4B, TUBB6, TUBB8, TUBD1, TUBE1, TUBG1, TUBGCP2, TUBGCP3, TUBGCP4, TUBGCP5, TUBGCP6, TUFM, TUFT1, TULP2, TULP3, TULP4, TUNAR,
TUSC2, TUSC3, TUT1, TUT4, TUT7, TVP23B, TVP23C, TWF1, TWF2, TWIST1, TWIST2, TWNK, TWSG1, TXLNA, TXLNB, TXLNG, TXN, TXN2, TXNDC11, TXNDC12, TXNDC15, TXNDC16, TXNDC17, TXNDC5, TXNDC9,
TXNIP, TXNL1, TXNL4A, TXNL4B, TXNRD1, TXNRD2, TXNRD3, TYK2, TYMP, TYMS, TYRO3, TYROBP, TYSND1, TYW1, TYW1B, TYW2, TYW3, TYW5, TZMP1, U2AF1L4, U2AF2, U2SURP, UACA, UAP1, UAP1L1,
UBA1, UBA2, UBA3, UBA5, UBA52, UBA6, UBA7, UBAC1, UBAC2, UBALD1, UBALD2, UBAP1, UBAP1L, UBAP2, UBAP2L, UBASH3A, UBASH3B, UBB, UBC, UBE2A, UBE2B, UBE2C, UBE2D1, UBE2D2, UBE2D3,
UBE2D4, UBE2E1, UBE2E2, UBE2E3, UBE2F, UBE2F-SCLY, UBE2G1, UBE2G2, UBE2H, UBE2I, UBE2J1, UBE2J2, UBE2K, UBE2L3, UBE2L5, UBE2L6, UBE2M, UBE2N, UBE2O, UBE2Q1, UBE2Q2, UBE2Q2P16, UBE2R2, UBE2S, UBE2T,
UBE2V1, UBE2V2, UBE2W, UBE2Z, UBE3A, UBE3B, UBE3C, UBE3D, UBE4A, UBE4B, UBFD1, UBIAD1, UBL3, UBL4A, UBL5, UBL7, UBLCP1, UBN1, UBN2, UBOX5, UBP1, UBQLN1, UBQLN2, UBQLN4, UBR1,
UBR2, UBR3, UBR4, UBR5, UBR7, UBTD1, UBTD2, UBTF, UBXN1, UBXN10, UBXN11, UBXN2A, UBXN2B, UBXN4, UBXN6, UBXN7, UBXN8, UCHL1, UCHL3, UCHL5, UCK1, UCK2, UCKL1, UCN, UCN2,
UCP2, UEVLD, UFC1, UFD1, UFL1, UFM1, UFSP1, UFSP2, UGCG, UGDH, UGGT1, UGGT2, UGP2, UHMK1, UHRF1, UHRF2, UIMC1, ULBP1, ULBP2, ULBP3, ULK1, ULK2, ULK3, ULK4, UMAD1,
UMPS, UNC119, UNC119B, UNC13A, UNC13B, UNC13D, UNC45A, UNC50, UNC5A, UNC5B, UNC5CL, UNC79, UNC80, UNC93B1, UNCX, UNG, UNK, UNKL, UPF1, UPF2, UPF3A, UPF3B, UPK2, UPK3BL1, UPP1,
UPP2, UPRT, UQCC1, UQCC2, UQCC3, UQCC4, UQCC5, UQCC6, UQCR10, UQCR11, UQCRB, UQCRC1, UQCRC2, UQCRH, UQCRQ, URB1, URB2, URGCP, URI1, URM1, UROD, UROS, USB1, USE1, USF1,
USF2, USF3, USH1G, USHBP1, USO1, USP1, USP10, USP11, USP12, USP13, USP14, USP15, USP16, USP17L24, USP19, USP2, USP20, USP21, USP22, USP24, USP25, USP27X, USP28, USP3, USP30,
USP31, USP32, USP33, USP34, USP35, USP36, USP37, USP38, USP39, USP4, USP40, USP42, USP43, USP44, USP45, USP46, USP47, USP48, USP49, USP5, USP50, USP51, USP53, USP54, USP6NL,
USP7, USP8, USP9X, USPL1, UST, UTP11, UTP14A, UTP15, UTP18, UTP20, UTP23, UTP25, UTP3, UTP4, UTP6, UTRN, UTS2B, UTS2R, UVRAG, UVSSA, UXS1, UXT, VAC14, VAMP1, VAMP2,
VAMP3, VAMP4, VAMP5, VAMP7, VAMP8, VANGL1, VANGL2, VAPA, VAPB, VARS1, VARS2, VASH1, VASH2, VASN, VASP, VAT1, VAT1L, VAV1, VAV2, VAV3, VAX2, VBP1, VCAN, VCF1, VCF2,
VCL, VCP, VCPIP1, VCPKMT, VDAC1, VDAC2, VDAC3, VDR, VEGFA, VEGFB, VEPH1, VEZF1, VEZT, VGF, VGLL4, VHL, VILL, VIM, VIP, VIPAS39, VIPR1, VIPR2, VIRMA, VKORC1, VKORC1L1,
VLDLR, VMA12, VMA21, VMA22, VMAC, VMP1, VOPP1, VPS11, VPS13A, VPS13B, VPS13C, VPS13D, VPS16, VPS18, VPS25, VPS26A, VPS26B, VPS26C, VPS28, VPS29, VPS33A, VPS33B, VPS35, VPS35L, VPS36,
VPS37A, VPS37B, VPS37C, VPS37D, VPS39, VPS41, VPS45, VPS4A, VPS4B, VPS50, VPS51, VPS52, VPS53, VPS54, VPS72, VPS8, VPS9D1, VRK1, VRK2, VRK3, VRTN, VSIG1, VSIG10, VSIG10L, VSIG8,
VSIR, VSNL1, VSTM2A, VSTM2L, VSTM4, VTA1, VTI1A, VTI1B, VTN, VWA1, VWA3B, VWA5A, VWA5B2, VWA7, VWA8, VWC2L, VXN, WAC, WAPL, WARS1, WARS2, WAS, WASF1, WASF2, WASF3,
WASHC2A, WASHC2C, WASHC3, WASHC4, WASHC5, WASL, WBP1, WBP11, WBP1L, WBP2, WBP4, WDCP, WDFY1, WDFY2, WDFY3, WDHD1, WDPCP, WDR1, WDR11, WDR12, WDR13, WDR17, WDR18, WDR19, WDR20,
WDR24, WDR25, WDR26, WDR27, WDR3, WDR31, WDR33, WDR35, WDR36, WDR37, WDR38, WDR4, WDR41, WDR43, WDR44, WDR45, WDR45B, WDR46, WDR47, WDR48, WDR49, WDR5, WDR53, WDR54, WDR55,
WDR59, WDR5B, WDR6, WDR62, WDR7, WDR70, WDR73, WDR74, WDR75, WDR76, WDR77, WDR81, WDR82, WDR83, WDR83OS, WDR86, WDR87, WDR89, WDR90, WDR91, WDR93, WDR97, WDSUB1, WDTC1, WEE1,
WFDC1, WFDC10A, WFDC3, WFS1, WHAMM, WHR1, WHRN, WIF1, WIPF1, WIPF2, WIPF3, WIPI1, WIPI2, WIZ, WLS, WNK1, WNK2, WNK3, WNT1, WNT10A, WNT10B, WNT11, WNT16, WNT2, WNT2B,
WNT4, WNT5A, WNT5B, WNT6, WNT7A, WNT7B, WNT9A, WNT9B, WRAP53, WRAP73, WRN, WRNIP1, WSB1, WSB2, WSCD1, WSCD2, WT1, WTAP, WTIP, WWC1, WWC2, WWC3, WWOX, WWP1, WWP2,
WWTR1, XAB2, XAF1, XBP1, XCR1, XIAP, XIRP2, XK, XKR5, XKR6, XKR7, XKR9, XPA, XPC, XPNPEP1, XPNPEP3, XPO1, XPO4, XPO5, XPO6, XPO7, XPOT, XPR1, XRCC1, XRCC2,
XRCC3, XRCC4, XRCC5, XRCC6, XRN1, XRN2, XRRA1, XTBD1, XXYLT1, XYLB, XYLT1, XYLT2, YAE1, YAF2, YAP1, YARS1, YARS2, YBEY, YBX1, YBX2, YBX3, YDJC, YEATS2, YES1, YIF1A,
YIF1B, YIPF1, YIPF2, YIPF3, YIPF4, YIPF5, YIPF6, YIPF7, YJU2, YJU2B, YKT6, YLPM1, YME1L1, YOD1, YPEL1, YPEL2, YPEL3, YPEL4, YPEL5, YRDC, YTHDC1, YTHDC2, YTHDF1, YTHDF2, YTHDF3,
YWHAB, YWHAE, YWHAG, YWHAH, YWHAQ, YWHAZ, YY1, YY1AP1, ZAP70, ZAR1L, ZBBX, ZBED1, ZBED11, ZBED3, ZBED4, ZBED5, ZBED6, ZBED8, ZBED8L, ZBTB1, ZBTB10, ZBTB11, ZBTB12, ZBTB14, ZBTB16,
ZBTB17, ZBTB18, ZBTB2, ZBTB20, ZBTB21, ZBTB22, ZBTB24, ZBTB25, ZBTB26, ZBTB3, ZBTB32, ZBTB33, ZBTB34, ZBTB35, ZBTB37, ZBTB38, ZBTB39, ZBTB4, ZBTB40, ZBTB41, ZBTB42, ZBTB43, ZBTB44, ZBTB45, ZBTB46,
ZBTB47, ZBTB48, ZBTB49, ZBTB5, ZBTB6, ZBTB7A, ZBTB7B, ZBTB7C, ZBTB8A, ZBTB8B, ZBTB9, ZC2HC1A, ZC2HC1C, ZC3H10, ZC3H11A, ZC3H12A, ZC3H12C, ZC3H12D, ZC3H13, ZC3H14, ZC3H15, ZC3H18, ZC3H3, ZC3H4, ZC3H6,
ZC3H7A, ZC3H7B, ZC3H8, ZC3HAV1, ZC3HAV1L, ZC3HC1, ZC4H2, ZCCHC10, ZCCHC12, ZCCHC14, ZCCHC17, ZCCHC18, ZCCHC2, ZCCHC24, ZCCHC4, ZCCHC7, ZCCHC8, ZCCHC9, ZCRB1, ZCWPW1, ZCWPW2, ZDHHC1, ZDHHC12, ZDHHC13, ZDHHC14,
ZDHHC15, ZDHHC16, ZDHHC17, ZDHHC18, ZDHHC2, ZDHHC20, ZDHHC21, ZDHHC22, ZDHHC23, ZDHHC24, ZDHHC3, ZDHHC4, ZDHHC5, ZDHHC6, ZDHHC7, ZDHHC8, ZDHHC9, ZEB1, ZEB2, ZER1, ZFAND1, ZFAND2A, ZFAND2B, ZFAND3, ZFAND4,
ZFAND5, ZFAND6, ZFAT, ZFC3H1, ZFHX2, ZFHX3, ZFHX4, ZFP1, ZFP14, ZFP2, ZFP28, ZFP30, ZFP36, ZFP36L1, ZFP36L2, ZFP37, ZFP41, ZFP42, ZFP62, ZFP64, ZFP69, ZFP69B, ZFP82, ZFP90, ZFP91,
ZFP91-CNTF, ZFPL1, ZFPM1, ZFPM2, ZFR, ZFTA, ZFTRAF1, ZFX, ZFY, ZFYVE1, ZFYVE16, ZFYVE19, ZFYVE21, ZFYVE26, ZFYVE27, ZFYVE28, ZFYVE9, ZGLP1, ZGPAT, ZGRF1, ZHX1, ZHX1-C8orf76, ZHX2, ZHX3, ZIC1,
ZIC2, ZIC3, ZIC4, ZIC5, ZIM2, ZKSCAN1, ZKSCAN2, ZKSCAN3, ZKSCAN4, ZKSCAN5, ZKSCAN7, ZKSCAN8, ZMAT1, ZMAT2, ZMAT3, ZMAT5, ZMIZ1, ZMIZ2, ZMPSTE24, ZMYM1, ZMYM2, ZMYM3, ZMYM4, ZMYM5, ZMYM6,
ZMYND10, ZMYND11, ZMYND12, ZMYND15, ZMYND19, ZMYND8, ZNF10, ZNF100, ZNF101, ZNF106, ZNF107, ZNF112, ZNF114, ZNF117, ZNF12, ZNF121, ZNF133, ZNF134, ZNF136, ZNF138, ZNF14, ZNF140, ZNF141, ZNF142, ZNF143,
ZNF146, ZNF148, ZNF155, ZNF16, ZNF160, ZNF165, ZNF169, ZNF17, ZNF174, ZNF175, ZNF177, ZNF18, ZNF180, ZNF181, ZNF182, ZNF184, ZNF185, ZNF189, ZNF19, ZNF195, ZNF197, ZNF2, ZNF20, ZNF200, ZNF202,
ZNF205, ZNF207, ZNF211, ZNF212, ZNF213, ZNF215, ZNF217, ZNF219, ZNF221, ZNF222, ZNF223, ZNF224, ZNF225, ZNF226, ZNF227, ZNF229, ZNF23, ZNF230, ZNF232, ZNF233, ZNF234, ZNF235, ZNF236, ZNF239, ZNF24,
ZNF248, ZNF25, ZNF250, ZNF251, ZNF253, ZNF254, ZNF256, ZNF26, ZNF260, ZNF263, ZNF264, ZNF266, ZNF267, ZNF268, ZNF273, ZNF274, ZNF275, ZNF276, ZNF277, ZNF28, ZNF280A, ZNF280B, ZNF280C, ZNF280D, ZNF281,
ZNF282, ZNF283, ZNF284, ZNF285, ZNF286A, ZNF286B, ZNF287, ZNF292, ZNF296, ZNF3, ZNF30, ZNF302, ZNF304, ZNF311, ZNF316, ZNF317, ZNF318, ZNF319, ZNF32, ZNF320, ZNF321P, ZNF322, ZNF324, ZNF324B, ZNF326,
ZNF329, ZNF331, ZNF333, ZNF335, ZNF337, ZNF33A, ZNF34, ZNF341, ZNF343, ZNF345, ZNF346, ZNF347, ZNF35, ZNF350, ZNF354A, ZNF354B, ZNF354C, ZNF358, ZNF362, ZNF365, ZNF366, ZNF367, ZNF37A, ZNF382, ZNF383,
ZNF384, ZNF385A, ZNF385D, ZNF391, ZNF394, ZNF395, ZNF396, ZNF397, ZNF398, ZNF404, ZNF407, ZNF408, ZNF41, ZNF410, ZNF414, ZNF415, ZNF416, ZNF417, ZNF418, ZNF419, ZNF420, ZNF423, ZNF425, ZNF426, ZNF428,
ZNF429, ZNF43, ZNF430, ZNF431, ZNF432, ZNF433, ZNF436, ZNF438, ZNF44, ZNF440, ZNF441, ZNF442, ZNF443, ZNF444, ZNF445, ZNF446, ZNF449, ZNF45, ZNF451, ZNF460, ZNF461, ZNF467, ZNF470, ZNF473, ZNF474,
ZNF48, ZNF480, ZNF483, ZNF484, ZNF485, ZNF486, ZNF487, ZNF488, ZNF490, ZNF491, ZNF492, ZNF493, ZNF496, ZNF497, ZNF500, ZNF501, ZNF502, ZNF503, ZNF506, ZNF507, ZNF510, ZNF511, ZNF511-PRAP1, ZNF512, ZNF512B,
ZNF513, ZNF514, ZNF516, ZNF517, ZNF518A, ZNF518B, ZNF519, ZNF521, ZNF524, ZNF525, ZNF526, ZNF527, ZNF528, ZNF529, ZNF530, ZNF532, ZNF534, ZNF536, ZNF540, ZNF543, ZNF544, ZNF546, ZNF547, ZNF548, ZNF549,
ZNF550, ZNF551, ZNF552, ZNF554, ZNF555, ZNF557, ZNF558, ZNF559, ZNF560, ZNF561, ZNF562, ZNF563, ZNF564, ZNF565, ZNF566, ZNF567, ZNF568, ZNF569, ZNF57, ZNF570, ZNF573, ZNF574, ZNF575, ZNF576, ZNF578,
ZNF579, ZNF580, ZNF581, ZNF582, ZNF583, ZNF584, ZNF585A, ZNF585B, ZNF586, ZNF587, ZNF587B, ZNF589, ZNF592, ZNF593, ZNF594, ZNF595, ZNF596, ZNF597, ZNF598, ZNF599, ZNF600, ZNF605, ZNF606, ZNF607, ZNF608,
ZNF609, ZNF610, ZNF611, ZNF613, ZNF614, ZNF615, ZNF616, ZNF618, ZNF619, ZNF620, ZNF621, ZNF622, ZNF623, ZNF624, ZNF627, ZNF628, ZNF629, ZNF638, ZNF639, ZNF641, ZNF644, ZNF646, ZNF649, ZNF652, ZNF653,
ZNF654, ZNF655, ZNF658, ZNF66, ZNF662, ZNF664, ZNF667, ZNF668, ZNF669, ZNF670, ZNF670-ZNF695, ZNF671, ZNF672, ZNF674, ZNF675, ZNF677, ZNF678, ZNF680, ZNF681, ZNF682, ZNF684, ZNF687, ZNF688, ZNF689, ZNF691,
ZNF692, ZNF695, ZNF696, ZNF697, ZNF699, ZNF7, ZNF70, ZNF700, ZNF701, ZNF703, ZNF704, ZNF705A, ZNF706, ZNF707, ZNF709, ZNF71, ZNF710, ZNF711, ZNF713, ZNF714, ZNF717, ZNF718, ZNF721, ZNF724, ZNF728,
ZNF736, ZNF737, ZNF738, ZNF74, ZNF740, ZNF746, ZNF747, ZNF749, ZNF75A, ZNF75D, ZNF76, ZNF761, ZNF763, ZNF764, ZNF765, ZNF766, ZNF768, ZNF77, ZNF770, ZNF771, ZNF772, ZNF773, ZNF774, ZNF775, ZNF776,
ZNF778, ZNF780A, ZNF780B, ZNF781, ZNF782, ZNF783, ZNF784, ZNF785, ZNF786, ZNF787, ZNF788P, ZNF789, ZNF79, ZNF790, ZNF791, ZNF792, ZNF793, ZNF799, ZNF8, ZNF800, ZNF804A, ZNF805, ZNF808, ZNF81, ZNF813,
ZNF814, ZNF816, ZNF821, ZNF823, ZNF827, ZNF829, ZNF83, ZNF830, ZNF835, ZNF836, ZNF837, ZNF839, ZNF84, ZNF841, ZNF843, ZNF845, ZNF846, ZNF85, ZNF850, ZNF852, ZNF860, ZNF865, ZNF875, ZNF878, ZNF879,
ZNF880, ZNF891, ZNF90, ZNF91, ZNF92, ZNF93, ZNF99, ZNFX1, ZNG1A, ZNG1C, ZNG1E, ZNHIT1, ZNHIT2, ZNHIT3, ZNHIT6, ZNRD2, ZNRF1, ZNRF2, ZNRF3, ZP3, ZPR1, ZRANB2, ZRANB3, ZRSR2, ZSCAN1,
ZSCAN12, ZSCAN16, ZSCAN18, ZSCAN2, ZSCAN20, ZSCAN21, ZSCAN22, ZSCAN23, ZSCAN25, ZSCAN26, ZSCAN29, ZSCAN30, ZSCAN31, ZSCAN32, ZSCAN5A, ZSCAN9, ZSWIM1, ZSWIM3, ZSWIM4, ZSWIM5, ZSWIM6, ZSWIM7, ZSWIM8, ZSWIM9, ZUP1,
ZW10, ZWILCH, ZWINT, ZXDC, ZYG11A, ZYG11B, ZYX, ZZEF1, ZZZ3
